Salmonella enterica subsp. enterica serovar Heidelberg str. SL476: curated Gene Ontology annotations
Source: UniProt-GOA
Evidence codes: ISS sequence or structural similarity

extracellular region (cellular component, GO:0005576)
- sopA (E3 ubiquitin-protein ligase SopA): located in, ISS

glycerol kinase activity (molecular function, GO:0004370)
- glpK (Glycerol kinase): enables, ISS

magnesium ion binding (molecular function, GO:0000287)
- cof (HMP-PP phosphatase): enables, ISS

phosphatase activity (molecular function, GO:0016791)
- cof: enables, ISS

protein homodimerization activity (molecular function, GO:0042803)
- hemF (Oxygen-dependent coproporphyrinogen-III oxidase): enables, ISS

ribonucleoside triphosphate phosphatase activity (molecular function, GO:0017111)
- yjjX (Inosine/xanthosine triphosphatase): enables, ISS

ubiquitin-protein transferase activity (molecular function, GO:0004842)
- sopA: enables, ISS

glycerol metabolic process (biological process, GO:0006071)
- glpK: involved in, ISS

protein ubiquitination (biological process, GO:0016567)
- sopA: involved in, ISS
